Human papillomavirus 135 regulatory protein (gene: E2)
Homo sapiens, Enrichr library Virus-Host PPI P-HIPSTer 2020

Set type: human proteins that interact, or are predicted to interact, with a virus or viral protein
Resource: http://phipster.org/

Genes (23):
- CDK2 (cyclin dependent kinase 2)
- YWHAB (tyrosine 3-monooxygenase/tryptophan 5-monooxygenase activation protein beta)
- YWHAE (tyrosine 3-monooxygenase/tryptophan 5-monooxygenase activation protein epsilon)
- STAT1 (signal transducer and activator of transcription 1)
- ATM (ATM serine/threonine kinase)
- CTNNB1 (catenin beta 1)
- GRB2 (growth factor receptor bound protein 2)
- BRCA1 (BRCA1 DNA repair associated)
- SRC (SRC proto-oncogene, non-receptor tyrosine kinase)
- STAT3 (signal transducer and activator of transcription 3)
- YWHAH (tyrosine 3-monooxygenase/tryptophan 5-monooxygenase activation protein eta)
- GSK3B (glycogen synthase kinase 3 beta)
- LRRK2 (leucine rich repeat kinase 2)
- CSNK2A1 (casein kinase 2 alpha 1)
- HSP90AA1 (heat shock protein 90 alpha family class A member 1)
- SYVN1 (synoviolin 1)
- U2AF2 (U2 small nuclear RNA auxiliary factor 2)
- YWHAG (tyrosine 3-monooxygenase/tryptophan 5-monooxygenase activation protein gamma)
- SFN (stratifin)
- BRD4 (bromodomain containing 4)
- TRIB3 (tribbles pseudokinase 3)
- YWHAQ (tyrosine 3-monooxygenase/tryptophan 5-monooxygenase activation protein theta)
- YWHAZ (tyrosine 3-monooxygenase/tryptophan 5-monooxygenase activation protein zeta)
